Organism: Homo sapiens
Source: miEAA, miRPathDB GO Biological process mature

microRNAs (3):
hsa-miR-146a-5p, hsa-miR-199a-5p, hsa-miR-125b-5p

microRNA set: icosanoid biosynthetic process
